Gene list: Chromosome 7 partial monosomy 7p
Species: Homo sapiens
Database: Enrichr library Rare Diseases AutoRIF Gene Lists
Set type: genes associated with a disease
Resource: https://amp.pharm.mssm.edu/geneshot/

Genes (62):
- ERBB2 (erb-b2 receptor tyrosine kinase 2)
- CD34 (CD34 molecule)
- CDK4 (cyclin dependent kinase 4)
- POR (cytochrome p450 oxidoreductase)
- PTER (phosphotriesterase related)
- MBP (myelin basic protein)
- PGAM2 (phosphoglycerate mutase 2)
- DYNC2I1 (dynein 2 intermediate chain 1)
- CD22 (CD22 molecule)
- EGFR (epidermal growth factor receptor)
- EGF (epidermal growth factor)
- CD38 (CD38 molecule)
- CD7 (CD7 molecule)
- GLI3 (GLI family zinc finger 3)
- LFNG (LFNG O-fucosylpeptide 3-beta-N-acetylglucosaminyltransferase)
- ABL1 (ABL proto-oncogene 1, non-receptor tyrosine kinase)
- INA (internexin neuronal intermediate filament protein alpha)
- GNA12 (G protein subunit alpha 12)
- FAM20C (FAM20C golgi associated secretory pathway kinase)
- IGF2 (insulin like growth factor 2)
- HNF1A (HNF1 homeobox A)
- BCL6 (BCL6 transcription repressor)
- HNF4A (hepatocyte nuclear factor 4 alpha)
- VIPR2 (vasoactive intestinal peptide receptor 2)
- CHAT (choline O-acetyltransferase)
- NF1 (neurofibromin 1)
- SNX8 (sorting nexin 8)
- EIF3B (eukaryotic translation initiation factor 3 subunit B)
- INHBA (inhibin subunit beta A)
- EFS (embryonal Fyn-associated substrate)
- BCR (BCR activator of RhoGEF and GTPase)
- MAD1L1 (mitotic arrest deficient 1 like 1)
- CYP1B1 (cytochrome P450 family 1 subfamily B member 1)
- RUNX1 (RUNX family transcription factor 1)
- GRB10 (growth factor receptor bound protein 10)
- MLX (MAX dimerization protein MLX)
- HNF1B (HNF1 homeobox B)
- SOSTDC1 (sclerostin domain containing 1)
- CD33 (CD33 molecule)
- USP42 (ubiquitin specific peptidase 42)
- IKZF1 (IKAROS family zinc finger 1)
- CCM2 (CCM2 scaffold protein)
- MYC (MYC proto-oncogene, bHLH transcription factor)
- EN2 (engrailed homeobox 2)
- F9 (coagulation factor IX)
- DTHD1 (death domain containing 1)
- GCK (glucokinase)
- TP53 (tumor protein p53)
- BRAT1 (BRCA1 associated ATM activator 1)
- BCL2 (BCL2 apoptosis regulator)
- MYCN (MYCN proto-oncogene, bHLH transcription factor)
- IGFBP1 (insulin like growth factor binding protein 1)
- APC (APC regulator of Wnt signaling pathway)
- BAX (BCL2 associated X, apoptosis regulator)
- CD4 (CD4 molecule)
- CD14 (CD14 molecule)
- CHST12 (carbohydrate sulfotransferase 12)
- NUDT1 (nudix hydrolase 1)
- MEOX2 (mesenchyme homeobox 2)
- CD5 (CD5 molecule)
- CDKN2A (cyclin dependent kinase inhibitor 2A)
- SHH (sonic hedgehog signaling molecule)
